anti-Mullerian hormone receptor activity
Rattus norvegicus, Gene Ontology annotations

Combining with anti-Mullerian hormone to initiate a change in cell activity.

Identifier: GO:1990272
Parent terms: is a protein-hormone receptor activity
Aspect: molecular function
Evidence codes: IEA electronic annotation; ISO sequence orthology; ISS sequence or structural similarity

Genes annotated directly (1):
- Amhr2 (anti-Mullerian hormone receptor type 2): enables, ISS; IEA; ISO
